SF-295
Homo sapiens, Enrichr library DepMap CRISPR GeneDependency CellLines 2023

Set type: genes whose CRISPR knockout reduces the fitness of a cancer cell line
Resource: https://depmap.org/

Genes (474):
SLC25A26 TAPT1 COX5B SLC31A1 NFE2L2 RPRD2 AKIRIN1 PRORP ATXN7L3 MRPL48 EMC2 GTPBP10 NEMF ITGAV OR4K1 FERMT2 MRPS18C INTS13 ARPC2 LARP1 KDM8 TEFM PDE12 QRSL1 GATB
MRPL24 TIPARP UFM1 RUNX2 TEPSIN MRE11 WARS2 TAFAZZIN UTP14A MCMBP GADD45GIP1 MRPS6 TRUB2 PIK3CB POLG2 COQ7 TAF1D PUS3 TRAPPC2L KRAS KIF14 CBFB RELA COG2 CEBPB
NDUFB4 UQCC3 RPL7L1 ZNF143 COQ5 NASP KCNJ9 FARS2 INTS10 MRPS35 ZFX MRPL30 SREBF1 TMX2 MRPL50 UQCRQ RPP25L ODR4 MRPL1 EXTL3 COA5 ATXN10 GOLGA6L6 NUBPL TSFM
FOXO3 CCS YME1L1 MRPS9 MAP1LC3B BRAT1 STUB1 PRPF39 ORC3 TRMT6 NSUN4 COA6 FURIN BAMBI TAF6L TMEM242 TIMM8A LMNA COX10 MIPEP SLX9 KRT8 PIK3R4 POLG RPRD1B
NDUFAF3 ZC3H13 GMNN PPIH GET1 CEP55 RAB18 UQCC2 MRPL47 WDR73 ZRANB2 MRPS26 NDUFS3 SNRPA UQCRB GFM2 MTFMT GFM1 PARN FASTKD5 PARS2 GTPBP8 AGAP9 MRPL20 CITED4
BRD2 NPM1 CCNC ATP5ME MRPL9 PTBP1 DNLZ GATC WAPL MIMS1 NDUFB1 MRPS27 MRM2 LAGE3 BCS1L RPL35A C3orf38 C1QBP CNOT9 PITRM1 ZFC3H1 CNN2 CCDC43 LCE2C NDUFS1
ADAT2 BAP1 COX4I1 EIF3L NOA1 TSR3 TLN1 ITGB5 GOLGA8R MRPS28 MCAT UBALD1 SCNM1 IBA57 DHX35 MTG1 CNIH1 NDUFB8 RBSN CIT MET RBFA RPUSD4 TFB1M UFL1
SLC4A7 FOXO3B DICER1 RPL13A NDUFS2 ZC3H3 RPSA RPL6 NDUFB11 NDUFA2 H2BC3 NDUFC1 BIRC6 SCO2 TKT NFE2L1 MBTPS2 POU2F1 DSCC1 COX6C SLC33A1 EMC4 INTS4 AMY2A POT1
POLR1G MRPS15 COX11 TIMM50 RPL15 MRPL13 TIMMDC1 CCDC137 SAMD4B LENG8 MRPS17 DDI2 MIX23 UQCR10 DHX30 PTMS MIEF1 USE1 NDUFV2 MICOS10 C9orf78 NDUFAF4 RICTOR TPRKB KRTAP5-3
SPCS1 AHR NAF1 GPATCH1 MRPL17 AASDHPPT UBALD2 CUL2 VPS45 DDX1 ATP5MG NR2C2AP EXT1 SURF4 SNAP29 ACAD9 TRAPPC13 ZNF236 NDUFAF7 RTRAF RPS2 SOX9 MRPL44 MEAF6 PDCD6IP
LARS2 MRPL12 ARHGEF5 IDH3A PHF12 MRPL14 MRPL18 RANBP3 ADAT3 AHCYL1 CHTF8 CIRSR CARS2 PRDM10 RPL23A COX19 EIF5B NDUFS7 VCL RPL36A DPH6 BMP8B MED10 IMMT C1D
EIF5AL1 FOSL1 CYC1 PDSS1 VPS4A CYB5B ERAL1 CTC1 MAPKAP1 PRAMEF20 RGP1 TAX1BP3 RAB6A EIF3K LEMD3 EEFSEC JTB HECTD1 MRPS7 UBA6 SNRNP48 TRMT61A AIFM1 NDUFV1 COG4
SPRR1B OR2T2 MRPS33 TEN1 TXNRD1 CTAGE9 NGRN NARS2 PRRC2A DPH2 TUFM OR2V1 GOLT1B SEPSECS NDUFA6 PTCD1 METTL17 C17orf58 KLF16 VPS16 MRPL54 MRPS2 MRPL58 ZNF593 ECSIT
POLR3D DARS2 GPI EHMT2 KRT81 ZC3H10 ZC3HAV1 RBM12 TMEM11 SNRPD3 MRPL15 PHGR1 NDUFA9 HSPA13 PRUNE1 AURKAIP1 PSMG1 STK3 NDUFA13 COP1 WDR36 EEF1A1 FOXF1 PTK2 MRPL19
MED7 HMGN1 EDF1 BOLA3 MRPL11 MRPL16 WDR70 HSPA14 GLRX5 DPH1 LIN9 COX14 COQ2 HEATR3 MRPL46 PCNX3 DROSHA MRPS18B NDUFA1 BRD1 TRMT10C ATP5PF COA7 SEC23IP HIGD2A
MED19 CCND3 RPL21 THOC6 EFR3A MRPL40 NDUFA10 UBA5 SLIRP PARL ISCA1 TIPRL NDUFA3 SMG1 SFR1 HARS2 SLC7A5 MTRF1L CAMLG MRPL3 PNISR TBC1D20 EAF1 AARS2 MRPL2
RCOR1 BNIP2 MRPL28 MTIF3 RRN3 UBE2G2 COX6B1 ZMYND8 TEAD1 STIP1 ZNFX1 INTS15 C18ORF21 MRPS25 ZNF622 OR4C46 PTTG1 UBIAD1 ATP2C1 RNASEH2C MRPS31 CTDNEP1 MTIF2 LRRC37A3 GET4
HSF1 FAM50A RPS10 VEZT NRDC KIF18B MRPS30 CDIN1 NFU1 MRPL23 DDA1 CDK6 NDUFA8 SLC3A2 SUMO2 DRAP1 UQCC1 DDX28 ATP5PO MRPL22 RCC1L SLC39A10 TSEN34 BMPR1A EARS2
MRPL42 DET1 COXFA4 HSD17B10 SSBP1 CPD DOLK FOXK1 STN1 FAM25A MRPL51 UFC1 HNRNPA1L2 TWNK PSTK RARS2 PRCC INTS14 FCGR1A RAB1A ADNP G6PD CENPP UNC50
